GOBP_SOMATIC_DIVERSIFICATION_OF_IMMUNE_RECEPTORS_VIA_SOMATIC_MUTATION
Mus musculus, MSigDB 2026.2.Mm, GO biological process

somatic diversification of immune receptors via somatic mutation

Exact source: GO:0002566

Members (17):
Adar, Aicda, Exo1, Hmces, Ighd, Mcm3ap, Mlh1, Msh2, Msh6, Nuggc, Pms2, Polb, Polm, Polq, Rev1, Samhd1, Ung
